# nucleus (part 2 of 9)

Organism: Mus musculus
Source: Gene Ontology annotations
Aspect: cellular component
Further genes annotated only to more specific terms: 3701
Evidence codes: EXP inferred from experiment; IBA biological aspect of ancestor; IC inferred by curator; IDA direct assay; IEA electronic annotation; IEP expression pattern; IGI genetic interaction; IMP mutant phenotype; IPI physical interaction; ISA sequence alignment; ISO sequence orthology; ISS sequence or structural similarity; NAS non-traceable author statement; TAS traceable author statement

A membrane-bounded organelle of eukaryotic cells in which chromosomes are housed and replicated. In most cells, the nucleus contains all of the cell's chromosomes except the organellar chromosomes, and is the site of RNA synthesis and processing. In some species, or in specialized cell types, RNA metabolism or DNA replication may be absent.

Genes annotated directly, continued:
- Mcrip2: is active in, IDA PMID:34088848 | located in, ISS; IEA; ISO
- Pou1f1 (POU domain, class 1, transcription factor 1): located in, IDA PMID:12651892; ISS; IEA; ISO
- Chd5: is active in, IBA | located in, EXP PMID:23318260; IDA PMID:23948251; IEA; ISO
- Cenpw: located in, NAS PMID:36085283; ISS; IEA; ISO
- Zfp423: is active in, IBA | located in, IDA PMID:20547764; IDA (part of cerebellar granule cell precursor) PMID:27727273; IEA; ISO; 1 more
- Tcea3: is active in, IBA | located in, IDA PMID:19796622; IEA
- Zfp90: is active in, IBA | located in, IDA PMID:21284946; IDA PMID:7576184; IEA
- Plcb4 (phospholipase C, beta 4): located in, IDA PMID:15579147
- Mtus2: is active in, IBA | located in, ISO | part of, IEA
- Eed: located in, IDA PMID:11555636; IDA (part of somite) PMID:17107999; IDA PMID:18483221; IDA PMID:19796622; 3 more
- Ten1 (TEN1 telomerase capping complex subunit): located in, IDA PMID:19854130; IEA; ISO
- Asb7: located in, EXP PMID:33251222; IEA
- Ube2e3: is active in, IBA | located in, IDA PMID:11809816; IEA
- Creb1: is active in, ISO | located in, NAS PMID:12871976; IDA PMID:14517290; IDA PMID:15817708; IDA PMID:15927180; 8 more
- Isx: is active in, IBA | located in, IC PMID:25701869; IEA
- Cdca4: is active in, IBA | located in, IDA PMID:16546331; IEA
- Phactr1: located in, IDA PMID:22976292; IEA; ISO
- Dlg2: located in, IDA (part of adipocyte) PMID:29703139
- Ilf3: located in, IDA PMID:21123651; IEA; ISO; ISO PMID:10749851
- P3h1: located in, ISO PMID:10951563
- Usf2 (upstream transcription factor 2): is active in, IBA | located in, IDA (part of mammary gland epithelium) PMID:12907752; IDA (part of macrophage) PMID:15661922; IEA; ISO
- Tlk2 (tousled-like kinase 2 (Arabidopsis)): is active in, IBA | located in, IDA PMID:10455159; ISS; IEA; ISO
- Daxx: is active in, ISS; IBA | located in, IDA PMID:10444590; IDA PMID:12529400; IDA PMID:17081986; IDA PMID:22500635; 2 more
- Trp63: is active in, IBA | located in, IDA (part of basal cell; part of prostate epithelium) PMID:11106548; IDA (part of basal cell; part of esophagus epithelium) PMID:11522642; IDA (part of basal cell; part of tongue epithelium) PMID:11522642; IDA (part of epithelial cell; part of urothelium of ureter) PMID:12368184; 20 more
- Pax3: is active in, IBA | located in, IDA PMID:21177767; IEA; ISO
- Hmbox1: is active in, IBA | located in, IDA PMID:23685356; IEA; ISS; ISO
- Id4: is active in, IBA | located in, IDA PMID:23786676; IDA (part of immature Schwann cell; part of sciatic nerve) PMID:9418957; IEA
- Zcchc12: is active in, IBA | located in, IDA (part of neuron) PMID:21172456
- Ankrd54: is active in, IBA | located in, IDA PMID:19064729; IEA
- Basp1: is active in, IBA | located in, IDA PMID:14701728; IEA; ISO
- Yeats2: is active in, IBA | located in, IDA PMID:20562830; IEA
- Dph1: located in, EXP PMID:11527402; IEA; ISO
- Mcm9: is active in, IBA | located in, EXP PMID:23401855; IEA; ISO
- Ankrd31: located in, EXP PMID:31000436; IEA
- Xbp1: is active in, IBA; ISO | located in, EXP PMID:16332684; EXP PMID:18556558; EXP PMID:20348926; EXP PMID:20955178; 8 more
- Zfp143: is active in, IDA PMID:39708803 | located in, IEA
- Samd11: is active in, IBA | located in, IDA PMID:16539743; IEA
- Nfatc3: is active in, IBA | located in, IDA (part of cardiac muscle cell) PMID:12370307; IDA PMID:14517551; IDA PMID:16260608; IDA (part of epithelial cell of lung; part of bronchiole epithelium) PMID:16998587; 14 more
- Kat2a: is active in, ISO | located in, IDA PMID:19103755; IDA PMID:20562830; IEA; ISS; 1 more
- Erf: is active in, IBA | located in, IDA PMID:17502352; IEA
- Gbx1: is active in, IBA | located in, IDA PMID:24010020; IEA
- Nkapl: is active in, IBA | located in, EXP PMID:25875095; IEA
- Helt: is active in, IBA | located in, IDA PMID:16644143; IEA
- Obox3: is active in, IMP PMID:37459895; IBA | located in, IEA
- Foxc2: is active in, IBA | located in, IC; ISS; IEA; ISO
- Gata5: is active in, IBA | located in, IEA; ISO PMID:9566909
- Trim7: located in, IDA PMID:11331580; ISS; IEA; ISO
- Pagr1a: located in, EXP PMID:26744420; IEA; ISO; ISO PMID:17500065
- Zbed4: located in, IDA PMID:19369242; IDA (part of retina) PMID:21850176; IEA; ISO
- Tfap2c: is active in, IBA | located in, IDA (part of epithelial cell; part of epidermis basal layer) PMID:18824566; IDA (part of epithelial cell; part of epidermis spinous layer) PMID:18824566; IDA PMID:9765260; IEA; 2 more
- Fli1: is active in, IBA | located in, IDA PMID:12527908; ISS; IEA; ISO
- Snca: located in, IDA PMID:16959795; ISS; IEA; ISO
- Sycp3: located in, EXP PMID:16717126; IDA (part of female germ cell; part of germ cell of ovary) PMID:21621532; IEA; ISO
- Foxf1: is active in, IBA | located in, IDA PMID:17261592; IEA
- Snrpd1: located in, IDA PMID:15369763; ISS; IEA; ISO
- Adarb1: located in, IDA PMID:20826656; ISS; IEA; ISO; 1 more
- Luc7l: located in, IDA PMID:15474286
- Ctbp2: is active in, IBA | located in, IDA PMID:16702210; IDA PMID:18483224; IEA; ISO
- Ovol1: is active in, IBA | located in, IDA PMID:9808631; IEA
- Steep1: located in, IDA PMID:29374277; IEA; ISO
- Pbxip1 (pre B cell leukemia transcription factor interacting protein 1): is active in, IPI with Lef1 PMID:30659184; IPI with Ctnnb1 PMID:30659184; IBA | located in, IDA PMID:30659184; IEA; ISO
- Rnf4: is active in, IBA | located in, IDA (part of epithelial cell; part of prostate epithelium) PMID:10822263; IDA (part of testis) PMID:10822263; IDA PMID:10849425; ISS; 2 more
- Otx1: is active in, IBA | located in, IC PMID:15105370; IEA
- Neil1: is active in, IBA | located in, IDA PMID:12200441; IEA; ISO
- Khk (ketohexokinase): located in, IDA (part of liver) PMID:19365088; IDA (part of renal proximal tubule) PMID:19365088; IDA (part of islets of Langerhans) PMID:19365088; IDA (part of liver) PMID:20841500; 1 more
- Npr2: is active in, IDA PMID:23127564
- Kat8 (K(lysine) acetyltransferase 8): is active in, IDA PMID:28506985; ISO | located in, IEA; ISO
- Rere: is active in, IBA | located in, IDA PMID:17150957; IDA PMID:24466353 | part of, IEA
- Rhox5 (reproductive homeobox 5): is active in, IBA | located in, IDA (part of Sertoli cell; part of testis) PMID:25972016; IDA PMID:7958444; IDA (part of parietal endoderm) PMID:9175728; IDA (part of Sertoli cell; part of testis) PMID:9537288; 2 more | part of, IDA PMID:17509893
- Carm1: located in, EXP PMID:11713257; IDA PMID:19843527; EXP PMID:30366907; IEA; 1 more
- Scai: is active in, IBA | located in, IDA PMID:19350017; IEA; ISO
- Lsm1: located in, IEA; ISS PMID:18559850
- Prmt1: is active in, IBA | located in, EXP PMID:19858291; IDA PMID:30321814; ISO; IEA
- Hoxa13: is active in, IBA | located in, IDA (part of mesenchymal stem cell; part of vagina) PMID:15617687; IDA (part of mesenchymal stem cell; part of cervix uteri) PMID:15617687; IDA PMID:15733672; IEA
- Srsf1: is active in, IPI with Traf3ip2 PMID:29563620 | located in, IDA PMID:15615787; IDA PMID:28785060; IEA; ISO; 1 more
- Ikzf1: located in, IDA (part of peptide hormone secreting cell; part of hypothalamus) PMID:16467156; IDA PMID:21245044; IDA PMID:7969165; IDA (part of B cell) PMID:12617992; 2 more
- Dnmt3c: is active in, IBA | located in, IDA PMID:38359823; IEA
- Uxt: is active in, ISO | located in, ISS; IEA; ISO; ISS PMID:10087202
- Mndal: located in, IDA PMID:19654412; IEA; ISO
- Fkbp6 (FK506 binding protein 6): located in, EXP PMID:12764197; IEA; ISO
- Kifc1: is active in, IBA | located in, IDA PMID:16638812; EXP PMID:17360972; EXP PMID:23807208; IEA
- Ctsl: located in, IDA PMID:18957203; ISO
- Eapp (E2F-associated phosphoprotein): is active in, IBA | located in, IEA; ISO PMID:15716352
- Btk: located in, IDA PMID:11007757; EXP PMID:11120822; IEA; ISO
- Mir206: located in, IDA PMID:22000014
- Ro60: located in, IDA (part of embryonic stem cell) PMID:14680639
- Ciart (circadian associated repressor of transcription): is active in, IBA | located in, IDA PMID:24385426; IEA
- Rfx1: is active in, IBA | located in, IDA PMID:35087169; IEA
- Abitram: is active in, IBA | located in, IDA (part of glial cell; part of hippocampus stratum radiatum) PMID:24349419; IDA PMID:24782708; IDA (part of retina) PMID:26013685; IEA
- Vbp1 (von Hippel-Lindau binding protein 1): located in, TAS PMID:9931330; IEA
- Zfp467: is active in, IBA | located in, IDA PMID:12426389; IEA
- Ski (ski proto-oncogene): is active in, IBA | located in, IDA PMID:12435627; IDA PMID:17352741; IDA (part of cell of skeletal muscle; part of skeletal muscle tissue) PMID:7823166; ISO; 1 more
- Tsn: is active in, IBA | located in, IDA PMID:11278549; IDA (part of spermatocyte; part of testis) PMID:15987823; ISS; IEA; 1 more
- Asah1: located in, IDA PMID:22927646; ISO
- Tnp2: is active in, IBA; ISO | located in, IDA PMID:10369260; IDA (part of spermatid; part of testis) PMID:14680821; EXP PMID:15163613; IDA (part of spermatid) PMID:17261847; 2 more
- Utf1: located in, IDA PMID:18448678; IC PMID:9524124; IEA; ISO
- Eif5a: located in, IDA PMID:12894223; IDA PMID:17707773; IEA; ISO
- Crtc1: is active in, IBA | located in, IDA (part of hippocampal neuron) PMID:23223304; EXP PMID:23699513; IDA PMID:23993098; IEA; 2 more
- Pou3f3: located in, IDA (part of epiblast cell) PMID:8663425; IEA; ISS; ISO; 1 more
- Tex35: is active in, IBA | located in, IDA PMID:17077512; IEA
- Svep1: located in, ISS; IEA; ISO PMID:27892606
- Qrich1: is active in, IMP PMID:39662754 | located in, ISS; IEA; ISO
- Men1: located in, IDA (part of islets of Langerhans) PMID:12941803; IDA PMID:15150273; IDA (part of type B pancreatic cell; part of islets of Langerhans) PMID:16195383; IDA (part of islets of Langerhans) PMID:17044021; 5 more
- Cep57: located in, IDA PMID:12954732; IEA
- Xlr5c: located in, IDA PMID:26075718; IEA
- Ehmt1: is active in, IBA | located in, IDA PMID:15774718; IEA; ISO PMID:19144645
- Ccnt1 (cyclin T1): is active in, IBA; ISO | located in, IDA PMID:16109376; ISS; IEA; ISO
- Hyls1: located in, ISO PMID:15843405
- Ildr2: located in, EXP PMID:28785060; IEA
- Rad51: located in, EXP PMID:12531026; IDA PMID:22778135; IDA (part of spermatocyte) PMID:23133398; IDA PMID:24108124; 6 more
- Trim33 (tripartite motif-containing 33): is active in, IBA | located in, IDA PMID:15314655; EXP PMID:16751102; IEA; ISO
- Zfp36: located in, IDA PMID:11796723; EXP PMID:11886850; EXP PMID:15014438; IDA PMID:15814898; 5 more
- Auts2: located in, IDA PMID:19948250; IDA (part of brain venous system) PMID:25519132; IDA PMID:25533347; IEA; 1 more
- H2ac1: located in, IDA (part of oocyte) PMID:24506885; IEA
- Tax1bp3: located in, IDA PMID:12874278; IEA
- Pik3cb: located in, IDA (part of cardiac muscle cell) PMID:30496354; IEA; ISO
- Nox4: located in, EXP PMID:23393389; ISS; IEA; ISO
- Naca: located in, IDA PMID:9488445; IEA; ISO
- Ubox5: is active in, IBA | located in, IDA PMID:11435423; IEA; ISO
- Pou4f3: located in, IDA PMID:7623109; IDA PMID:9256502; IDA PMID:9735355; ISS; 2 more
- Nono: is active in, IBA | located in, IDA PMID:15860628; EXP PMID:26571461; IEA; ISO
- Hoxc13: is active in, IBA | located in, IDA PMID:21191399; IEA
- Smurf1: is active in, ISO
- Cdkn1c: is active in, IBA | located in, IDA (part of podocyte; part of metanephros) PMID:11737597; IDA (part of podocyte; part of renal cortex) PMID:11737597; IDA (part of podocyte; part of glomerular tuft) PMID:11737597; IDA PMID:19228596; 2 more
- Mecom: is active in, IBA | located in, IDA PMID:18619962; IDA PMID:2106070; IEA; ISO
- Spocd1: is active in, IBA | located in, IDA PMID:32674113; IDA PMID:38359823; IEA
- Hipk4: is active in, IBA | located in, IDA PMID:18022393
- Btbd18: is active in, IBA | located in, IDA PMID:28292424; IEA
- Nr0b1: is active in, IBA | located in, IDA PMID:10848616; IDA PMID:19796622; ISS; IEA; 1 more
- Bnc2: is active in, IBA | located in, IDA PMID:15081112; IEA; ISO
- Nkx6-1: is active in, IBA | located in, EXP PMID:11076772; IDA PMID:14573534; IDA (part of type B pancreatic cell; part of islets of Langerhans) PMID:16306355; IDA PMID:17928203; 2 more
- Mef2c: is active in, IBA | located in, IDA PMID:11081517; IDA PMID:11554755; IC PMID:12130539; IDA (part of fetal cardiomyocyte) PMID:15998798; 6 more
- Zc3h12a: is active in, IBA | located in, IDA PMID:16574901; IDA PMID:19322177; IEA; ISO
- Apex2: is active in, IBA | located in, IDA PMID:12573260; IEA; ISO
- Ube2k: located in, IDA PMID:18511602
- Tcf7l1: located in, IDA (part of hair follicle) PMID:10498690; IDA (part of glandular secretory epithelial cell; part of uterine gland) PMID:18202148; IDA (part of epidermis basal layer) PMID:19718027; IEA
- Smad7: located in, EXP PMID:11278814; EXP PMID:15496141; IDA PMID:16601693; IDA PMID:19796622; 2 more
- Senp2: is active in, IBA | located in, IDA PMID:21183956
- Hipk2: is active in, IBA | located in, EXP PMID:11078605; IDA PMID:20579985; IDA PMID:9748262; ISS; 2 more
- Sprr2d: located in, IDA PMID:19301398
- Cenpk: located in, IDA PMID:10996314; NAS PMID:36085283; IEA
- Plscr3: located in, IDA PMID:21785166; IEA
- 5430402P08Rik: is active in, IDA PMID:36200826
- Nexmif: is active in, IBA | located in, EXP PMID:22531377; EXP PMID:27822498; IEA; ISO
- Terf2: located in, EXP PMID:20339076; IEA; ISO
- Dot1l: is active in, IBA | located in, IDA PMID:16636056; IDA PMID:20427473; IEA; ISO PMID:15851025
- Hdgf: is active in, IBA | located in, IDA (part of CNS neuron (sensu Vertebrata); part of cerebral cortex) PMID:14572309; IDA (part of CNS neuron (sensu Vertebrata); part of cerebellum) PMID:14572309; IDA (part of CNS neuron (sensu Vertebrata); part of hippocampus) PMID:14572309; IDA PMID:15140875; 4 more
- Prkce: located in, IDA PMID:14613966; EXP PMID:17611075; IEA
- Fiz1: located in, IDA PMID:10409713; IEA
- Isl2: is active in, IBA | located in, IDA PMID:25433207; IEA
- Supt4b: is active in, ISO | located in, IEA; ISO
- Nxf2: located in, IDA PMID:15820316; IDA PMID:16027110; IEA; ISO
- Nkx1-2: is active in, IBA | located in, EXP PMID:38701778; IEA
- Wwtr1: is active in, ISO | located in, IDA PMID:11118213; IDA PMID:16300735; IDA (part of thyroid gland) PMID:19010321; IDA (part of thyroid gland follicle) PMID:19010321; 3 more
- Casp8: located in, IDA PMID:12065591; IEA; ISO
- Arx (aristaless related homeobox): is active in, IBA | located in, IC (part of brain venous system) PMID:21966449; IEA; ISO
- Slf1: is active in, IBA | located in, IDA PMID:15632077; IDA PMID:22036607; IEA; ISO
- Alkbh2: located in, EXP PMID:16642038; EXP PMID:18519673; IEA; ISO
- Eif4e: located in, EXP PMID:18515545; ISS; IEA; ISO
- Prdm16: is active in, IBA; ISO | located in, IDA PMID:18483224; EXP PMID:24196706; IEA; ISO
- Hivep1: is active in, IBA | located in, IDA PMID:15778499; IEA; ISO
- Ubr2 (ubiquitin protein ligase E3 component n-recognin 2): located in, EXP PMID:14585983; EXP PMID:20080676; IEA
- Vdr (vitamin D (1,25-dihydroxyvitamin D3) receptor): is active in, IBA; ISO | located in, IEA; ISS; ISO
- Tjp3: located in, IDA (part of cortical collecting duct) PMID:25486565; IEA; ISO
- Snw1 (SNW domain containing 1): located in, ISO; ISS; IEA; ISO PMID:15878163
- Ppp5c: is active in, IBA | located in, EXP PMID:21994940; IEA; ISO
- Hexim1: located in, IDA PMID:12119119; IEA; ISS; ISO
- Zbtb18: is active in, IBA | located in, IDA PMID:18262495; IDA PMID:19409883; IEA; ISO
- Crym: located in, IDA (part of circulating fibrocyte; part of spiral ligament) PMID:18448257
- Atf4: is active in, IBA; ISO | located in, NAS PMID:12871976; IDA (existence overlaps response to endoplasmic reticulum stress) PMID:14729979; IDA PMID:15013631; IDA PMID:15109498; 4 more
- Incenp: is active in, IBA | located in, EXP PMID:12584241; IEA; ISO
- Rbm15: is active in, IBA | located in, IDA PMID:17283045; IEA
- Adk (adenosine kinase): is active in, IBA | located in, IDA PMID:14736855; ISS; IEA; ISO
- Rgs14: is active in, IBA | located in, IDA PMID:15520006; IDA PMID:15525537; IEA; ISO
- Xpo1: is active in, IBA | located in, IDA (part of fibroblast; part of skin) PMID:16297385
- Hmgn3: is active in, IBA | located in, IDA (part of neuron; part of retina inner nuclear layer) PMID:15082770; IDA (part of neuron; part of retina ganglion cell layer) PMID:15082770; IDA (part of type B pancreatic cell; part of islets of Langerhans) PMID:19651901; IDA (part of pancreatic A cell; part of islets of Langerhans) PMID:19885867; 2 more
- Pias1: located in, IDA PMID:16522640; EXP PMID:16600910; IEA; ISO
- Vsx2: is active in, IBA | located in, IDA PMID:15767664; IDA (part of retinal ganglion cell) PMID:19389377; EXP PMID:8630490; IEA
- Higd2a: is active in, IDA PMID:32085461
- Myt1l: is active in, IBA | located in, IDA PMID:24243019; IDA PMID:28379941; IDA PMID:9373037; IEA; 1 more
- Ddx41: located in, IDA PMID:21892174; ISS; IEA; ISO
- Cdca7l: is active in, IBA | located in, IEA; ISO PMID:15994933
- Rmi2: located in, NAS PMID:23543748; IEA
- Kctd15: located in, IDA PMID:25187989; IEA; ISO
- Mef2a: is active in, IBA | located in, IDA (part of skeletal muscle myoblast) PMID:11160896; IC PMID:12130539; IDA PMID:15491989; IDA (part of heart) PMID:17431507; 20 more
- Scrt2: is active in, IBA | located in, IDA PMID:23434913; IEA
- Sap30l: located in, NAS PMID:28554894
- Tagln3: located in, IDA PMID:18480465
- Stk3: located in, EXP PMID:21145499; ISS; IEA; ISO
- Prm1: located in, IDA PMID:10369260; IDA (part of spermatid; part of testis) PMID:14680821; IDA (part of sperm; part of epididymis) PMID:14680821; TAS PMID:3676400; 4 more
- Pcna: located in, IDA PMID:10079221; IDA PMID:11942627; IDA PMID:11981756; IDA PMID:12040017; 15 more
- Drap1: is active in, IBA | located in, IDA PMID:12471260; IEA
- Fhl3: located in, IDA PMID:12704194; EXP PMID:17363903; IEA
- Nr5a2: is active in, IMP PMID:33441767; IDA PMID:36423263; ISO | located in, IDA PMID:19796622; IEA; ISO
- Anxa7: is active in, IBA | located in, IDA (part of CNS neuron (sensu Vertebrata); part of brain) PMID:15819996; IDA (part of astrocyte; part of brain) PMID:15819996; IDA (part of cerebral cortex ventricular layer) PMID:15819996; IEA; 1 more
- Dlx3: is active in, IBA | located in, IDA PMID:19796622; IDA PMID:35922041; IEA
- Nlrp3: located in, IDA PMID:26098997; IEA
- Dapl1: is active in, IDA PMID:28334846
- Tro: located in, IDA PMID:11590179
- Foxp2: is active in, IDA PMID:22133810; IBA | located in, IEA; ISO
- Psmg2: is active in, IBA | located in, IDA PMID:12147697; IEA
- Hivep3: is active in, IBA | located in, IDA PMID:12001065; IEA
- Rfx4: is active in, IBA | located in, IDA (part of brain) PMID:18218630; IDA PMID:16893423; IEA
- Msl3: is active in, ISO | located in, IEA; ISS; ISO
- Ing2: is active in, IBA | located in, NAS PMID:28554894; IEA; ISO
- Clns1a: located in, NAS PMID:11756452; ISS; IEA; ISO
- Oip5: is active in, IBA | located in, IDA PMID:17284516; IEA; ISO PMID:17284516
- Smad5: located in, IDA PMID:12151307; IDA PMID:19103752; IDA (part of liver) PMID:19252488; IDA PMID:19793887; 3 more
- Arid4b: is active in, IBA | located in, NAS PMID:28554894; IEA
- Fxr1: is active in, IBA | located in, IDA (part of myoblast) PMID:11178106
- Dnajb6: is active in, IBA | located in, IDA PMID:16260608; ISS; IEA; ISO
- Lef1: is active in, IPI with Pbxip1 PMID:30659184 | located in, IDA (part of hair follicle) PMID:10498690; IDA PMID:12551949; IDA (part of epithelial cell; part of mammary gland epithelium) PMID:14623238; IDA (part of epithelial cell; part of mammary mesenchyme) PMID:14623238; 13 more
- Rps3: is active in, IBA | located in, EXP PMID:14988002; IEA; ISO
- Cfdp1: located in, EXP PMID:38630655; IEA; ISO
- Letmd1: is active in, IDA (part of brown adipocyte) PMID:34910916 | located in, IEA
- Prr12: located in, EXP PMID:26163108; EXP PMID:39742660; IEA; ISO
- Tcf15: is active in, IBA | located in, IMP PMID:23395635; IEA
- Sp6: is active in, IBA | located in, EXP PMID:14551215; IDA PMID:14551215; IEA; ISO | part of, IEA
- Grhl1: is active in, IBA | located in, IDA PMID:18288204; IEA; ISO
- Hcls1: located in, IDA PMID:10713104; IEA; ISO
- Alox5: located in, IDA PMID:12140292; IEA
- Dynlt4: located in, IDA PMID:23789093; IEA
- Gcm1: is active in, IBA | located in, IDA (part of fibroblast) PMID:14573516; IEA; ISO
- Cenpt: located in, NAS PMID:36085283; IEA
- Phf6: is active in, IBA | located in, IDA PMID:17698420; IEA
- Zfp369: is active in, IBA | located in, IDA PMID:11750124; IEA
- Prdm15: is active in, IBA | located in, IDA PMID:28740264; ISS; IEA; ISO
- Ppm1m (protein phosphatase 1M): located in, IDA PMID:14654243; IEA
- Smc4: is active in, TAS PMID:20139420; IBA | located in, IEA
- Stn1 (STN1, CST complex subunit): located in, IDA PMID:19119139; IDA PMID:19854130; IEA; ISO
- Zfp318: located in, IDA PMID:12589823; IDA PMID:16446156; IEA
- Prkci: located in, IDA (part of 2-cell stage embryo) PMID:10882525; IDA (part of 4-8 cell stage embryo) PMID:10882525; ISS; IEA; 1 more
- Inpp5e: is active in, IBA | located in, IDA PMID:26051944; IEA
- Rif1: is active in, IBA | located in, IDA (part of early embryonic cell (metazoa); part of 2-cell stage embryo) PMID:15042697; IDA (part of early embryonic cell (metazoa); part of 4-8 cell stage embryo) PMID:15042697; IDA (part of early embryonic cell (metazoa); part of embryo) PMID:15042697; IDA (part of early embryonic cell (metazoa); part of compacted morula) PMID:15042697; 4 more
- Srrm4: is active in, IBA | located in, IDA PMID:19737518; IEA
- A1cf: is active in, IBA | located in, IDA (part of liver) PMID:20541607; IEA; ISO
- Skor2: is active in, IBA | located in, IDA PMID:18522874; IDA PMID:21937600; IEA; ISO
- Sox6: is active in, IBA | located in, IC PMID:12446692; IDA PMID:21884692; EXP PMID:32442410; IDA PMID:9755172; 2 more
- Lmo2: is active in, IBA | located in, IDA PMID:19011221; IDA PMID:9391090; IEA
- Trnau1ap: is active in, IBA | located in, IDA PMID:16230358; IEA; ISO
- Pitpna: located in, IDA PMID:7654206; IEA
- Wt1: is active in, IBA | located in, IDA (part of podocyte) PMID:12609742; EXP PMID:14681305; IDA PMID:14701728; IDA PMID:16467207; 4 more
- Stk11: is active in, IBA | located in, IDA PMID:10400995; IDA PMID:11297520; IDA PMID:11741830; IDA PMID:11853558; 4 more
- Prkdc: is active in, IBA; ISO | located in, IDA PMID:12604618; IEA; ISS; ISO
- Gtf2ird1: is active in, IBA | located in, IDA PMID:22899722; IEA
- Armcx3: located in, IDA (part of hippocampal neuron) PMID:22569362; IEA
- Trim6: located in, IMP (part of embryonic stem cell) PMID:22328504
- Rgs7bp: is active in, IBA | located in, IDA PMID:15897264; EXP PMID:16574655; EXP PMID:16867977; IMP PMID:21343290; 2 more
- Pdx1: is active in, IBA | located in, IDA PMID:11287626; IDA PMID:12488434; IDA (part of epithelial cell; part of common bile duct) PMID:14702043; IDA (part of epithelial cell; part of pancreas primordium ventral bud) PMID:14702043; 6 more
- Ovca2: is active in, IBA | located in, IDA PMID:11527402
- Rbfox1: is active in, IBA | located in, IDA (part of interneuron; part of cortical layer I) PMID:21177649; IDA (part of Purkinje cell; part of cerebellum) PMID:21177649; IDA (part of Purkinje cell; part of cerebellum) PMID:22357600; IEA
- Ccar2: is active in, IBA | located in, IDA PMID:34197713; ISS; IEA; ISO
- Plagl2: located in, IDA PMID:11832486; IEA
- Gtf2a1l: located in, IDA (part of spermatocyte; part of seminiferous tubule) PMID:15927180; IEA
- Hotair: is active in, IDA PMID:27618650
- Rhox13: is active in, IBA | located in, IDA (part of seminiferous tubule) PMID:18675325; IDA (part of testis) PMID:22190708; IEA; ISO
- Casp14: located in, EXP PMID:11175259; IEA; ISO | part of, IEA
- Glrp1: located in, IDA (part of macrophage) PMID:8810323
- Zfp652: is active in, ISS; IBA; IEA; ISO | located in, ISS; IEA
- Ccne1: is active in, IBA | located in, IDA (part of trophoblast cell) PMID:10500095; ISS; IEA; ISO; 1 more
- Lhx6: is active in, IBA | located in, IDA (part of cerebral cortex) PMID:17376969; IEA; ISO
- Ufsp2: is active in, IBA | located in, IDA PMID:21228277; IEA
- Tsc22d3: is active in, IBA | located in, EXP PMID:20124407; IDA PMID:9430225; IDA PMID:20124407; IEA
- Spast: located in, IDA PMID:12490534; ISS; IEA; ISO
- Usp27x: located in, EXP PMID:27013495; IEA
- Rxra (retinoid X receptor alpha): is active in, IBA | located in, IDA PMID:10385625; IDA PMID:17952069; EXP PMID:26463675; IEA; 1 more
- Babam2: located in, NAS PMID:20656689; ISS; IEA; ISO
- Tcf21: is active in, IBA | located in, IC PMID:9545526; IEA; ISO
- Tbr1: is active in, IBA | located in, IDA (part of CNS neuron (sensu Vertebrata); part of brain) PMID:14999075; IDA (part of cerebellum) PMID:16202707; IEA; ISS; 1 more
- Mybbp1a: located in, IDA PMID:12941609; IEA; ISO
- Ranbp9: located in, EXP PMID:18710924; ISS; IEA; ISO; 1 more
- Pmch: located in, IDA PMID:8724342
- Gsdma3: located in, IDA (part of hair root sheath) PMID:25860385
- Relb (Relb proto-oncogene, NFKB subunit): is active in, IBA | located in, IDA (part of thymocyte) PMID:11931770; IDA (part of T cell) PMID:21874024; IEA; ISO | part of, IEA
- Ncor2: located in, EXP PMID:23455674; ISO; IEA
- Prr19: located in, IDA PMID:32555348; IEA
- Ddn: located in, IDA (part of podocyte) PMID:21911934; IEA
- Tle4: is active in, IBA | located in, IC PMID:15105370; IDA PMID:17060451; IEA
- Nthl1: is active in, IBA | located in, IDA PMID:12531031; IEA; ISO
- Adrb2: located in, IDA (part of early embryonic cell (metazoa); part of embryo) PMID:15791602
- Parp14: is active in, IBA | located in, EXP PMID:16537510; IEA
- Zscan4c: is active in, IBA | located in, IDA PMID:19796622; IDA (part of embryonic stem cell) PMID:20336070; IEA
- Gon4l: is active in, IBA | located in, IDA PMID:21454521; IEA; ISO
- Foxo6: is active in, IBA | located in, IDA PMID:12857750; IDA (part of hippocampal pyramidal neuron; part of CA1 field of hippocampus; part of CA3 field of hippocampus) PMID:23222102; IEA
- Rgs7: located in, IDA PMID:15897264
- Ythdc1: is active in, IDA (part of oocyte) PMID:29799838; IDA (part of spermatogonium) PMID:29799838; IDA (part of spermatocyte) PMID:29799838; IDA (part of spermatid) PMID:29799838; 1 more | located in, ISS; IEA; ISO
- Mamstr (MEF2 activating motif and SAP domain containing transcriptional regulator): is active in, IBA | located in, IDA PMID:16818234; IEA
- Rfpl4: located in, IDA (part of oocyte) PMID:12525704; IEA; ISO
- Nsl1: located in, NAS PMID:21633384; ISS; IEA; ISO
- Lncpnky: is active in, IMP PMID:25800779; IPI with Ptbp1 PMID:25800779
- Nfatc2: is active in, IDA PMID:23259949; IBA | located in, IDA (part of hypothalamus) PMID:15319455; IDA PMID:19752193; IDA (part of metanephric mesenchyme stem cell; part of cap mesenchyme) PMID:21295565; IDA (part of CD4-positive, alpha-beta T cell; part of spleen) PMID:23123061; 9 more
- Spen: is active in, IBA | located in, IDA PMID:10451362; IDA PMID:15778499; IEA
- Nfyc: is active in, IBA; ISO | located in, IDA PMID:19734906; IEA; ISO; ISO PMID:15964792
- Dtnb: located in, IDA PMID:20530487; ISS; IEA; ISO
- Mlx (MAX-like protein X): is active in, IDA PMID:18606808; IDA PMID:21084751 | located in, IDA PMID:12446771; IEA; ISO
- Alkbh4 (alkB homolog 4, lysine demethylase): located in, EXP PMID:25153837; IEA; ISO
- Wasl: located in, EXP PMID:12871950; EXP PMID:14676198; ISS; IEA; 1 more
- Spag8: located in, IDA (part of spermatocyte) PMID:20488182; IDA (part of spermatid) PMID:20488182; IEA
- Morc1: is active in, IDA PMID:10369865; IBA | located in, IDA PMID:10369865; IDA PMID:25503965; IEA
- Rfxank: is active in, IBA | located in, IDA PMID:10329666; IGI with UniProtKB:Q9UQL6 PMID:16236793; IEA; ISO
- Gna13: located in, IDA (part of spermatid) PMID:18703424; IDA (part of spermatozoon) PMID:18703424; IEA; ISO
- Ddx4: is active in, IBA | located in, IDA PMID:12798292
- Zfp568: is active in, IBA | located in, IDA PMID:22110054; EXP PMID:23071813; IEA
- Mettl3: is active in, IBA; ISO | located in, IDA PMID:28914256; NAS PMID:29507755; IEA; ISS; 2 more
- Ppard: is active in, IBA; IEA; ISO | located in, IDA PMID:10385625; EXP PMID:35675826; IEA
- Mael (maelstrom spermatogenic transposon silencer): is active in, IBA | located in, IDA (part of spermatocyte; part of testis) PMID:16787967; IDA (part of spermatid) PMID:18694567; IEA
- Zhx2: is active in, IDA PMID:17056598; IBA | located in, IDA PMID:19515908; IDA PMID:30146259; ISS; IEA; 1 more
- Cbx8: located in, IDA PMID:16537902; IDA PMID:19796622; IEA; ISO; 1 more
- Terf2ip: located in, IDA PMID:20622870; IDA (part of spermatocyte) PMID:24062341; IEA; ISO
- Dr1: located in, IDA PMID:19103755; IEA
- Prpf4b: is active in, IBA; ISO | located in, EXP PMID:12077342; IEA; ISO
- Adar: located in, IDA (part of fibroblast) PMID:14613934; ISO; IEA
- Rgs17 (regulator of G-protein signaling 17): located in, EXP PMID:16900103; IEA
- Tut4: located in, IDA PMID:16643855; ISS; IEA; ISO
- Mbd4: is active in, IBA | located in, IDA PMID:17546630; IDA PMID:9774669; IEA
- Rpl6: located in, IEA; ISO; ISO PMID:11707324
- Pank1: is active in, IBA | located in, EXP PMID:23152917; IDA PMID:23152917; IEA; ISO
- Rnf151: located in, EXP PMID:17577571; IDA (part of testis) PMID:17662146; IEA
- Pwp1: is active in, IBA | located in, IDA PMID:25335925; ISS; IEA
- Hdac5: is active in, IDA PMID:10640276 | located in, IDA PMID:11081517; TAS PMID:12711221; IDA PMID:17468767; IDA PMID:18198354; 3 more
- Srfbp1: located in, IDA PMID:15492011
- Dvl2: located in, IMP PMID:19465938; ISS; IEA; ISO

Identifier: GO:0005634
Synonyms: cell nucleus
Parent terms: is a intracellular membrane-bounded organelle
Child terms with annotated genes: nuclear envelope (553); nuclear microtubule (1); nuclear lumen (5894); nuclear inclusion body (13); germ cell nucleus (32); megasporocyte nucleus (1); pronucleus (24); nuclear protein-containing complex (2405)
